# jugular foramen

Organism: Mus musculus
Source: Alliance of Genome Resources curated wild-type expression
Aspect: anatomical structure

Genes expressed here (1):
- Atp6v1b1 (ATPase, H+ transporting, lysosomal V1 subunit B1): (TS23, RNA in situ) PMID:21267068

Identifier: EMAPA:18713
Parent terms: part of chondrocranium
